# mitotic DNA integrity checkpoint signaling

Organism: Macaca mulatta
Source: Gene Ontology annotations
Aspect: biological process
Evidence codes: IBA biological aspect of ancestor; IEA electronic annotation

A signaling process that controls cell cycle progression in response to changes in DNA structure by monitoring the integrity of the DNA during mitosis. The DNA integrity checkpoint begins with detection of DNA damage, defects in DNA structure or DNA replication, and ends with signal transduction.

Genes annotated directly (1):
- SETMAR (SET domain and mariner transposase fusion gene): involved in, IBA; IEA

Further genes annotated to more specific terms (55):
ABRAXAS1, ATF2, ATM, BABAM1, BABAM2, BLM, BRCA1, BRCC3, BRSK1, CCND1, CDC14B, CDK1, CDK5RAP3, CDKN1A, CHEK2, CLSPN, DONSON, DTL, EME1, EME2, FBXO31, FOXN3, FZR1, IER3, LOC716070,
MBTPS1, MRE11, MRNIP, MUS81, NAE1, NBN, NOP53, PLK1, PRKDC, RAD17, RAD9A, RAD9B, RFWD3, RINT1, RPA2, RPP21, RPS27L, SDE2, TAOK1, TAOK2, TAOK3, TICRR, TIMELESS, TIPIN, TOPBP1,
TP53, TSNAX, UIMC1, WAC, ZNF830

Identifier: GO:0044774
Synonyms: intracellular signal transduction involved in mitotic cell cycle G2/M transition decatenation checkpoint; intracellular signal transduction involved in topo II checkpoint; intracellular signal transduction pathway involved in mitotic DNA integrity checkpoint; intracellular signaling cascade involved in mitotic cell cycle G2/M transition decatenation checkpoint; intracellular signaling cascade involved in mitotic DNA integrity checkpoint; intracellular signaling cascade involved in topo II checkpoint
Parent terms: is a mitotic cell cycle checkpoint signaling; is a DNA integrity checkpoint signaling
Child terms with annotated genes: mitotic DNA replication checkpoint signaling (7); mitotic DNA damage checkpoint signaling (53)
